# Diamond-Blackfan anemia 13

Organism: Xenopus tropicalis
Source: Alliance of Genome Resources disease annotations
Evidence codes: IEA electronic annotation

A Diamond-Blackfan anemia that has material basis in heterozygous mutation in the RPS29 gene on chromosome 14q21.3.

Associated genes (1):
- rps29 (ribosomal protein S29): implicated via orthology, IEA based on RPS29 (Hsa)

Identifier: DOID:0111889
Synonyms: DBA13; RPS29-related condition; RPS29-related Diamond-Blackfan anemia
Parent terms: is a autosomal dominant disease; is a Diamond-Blackfan anemia
